# pulmonary aspergilloma

Organism: Homo sapiens
Source: Rat Genome Database disease ontology annotations
Evidence codes: IEP expression pattern

An aspergillosis that presents as a clump of tangled mass of Aspergillus fungus fibres, blood clots, and white blood cells, which exists in the cavities of the lungs that develop in an area of previous lung disease or lung scarring.

Genes annotated directly (1):
- PTX3 (pentraxin 3): IEP PMID:29964232

Identifier: DOID:0050153
Parent terms: is a invasive aspergillosis
